Organism: Homo sapiens
Source: Harmonizome dataset HPO Gene-Disease Associations
Set type: phenotype
Association: gene-phenotype associations by mapping disease genes to disease phenotypes
Measurement: association by data aggregation

Genes (8):
- AKR1D1 (aldo-keto reductase family 1 member D1)
- ALMS1 (ALMS1 centrosome and basal body associated protein)
- CC2D2A (coiled-coil and C2 domain containing 2A)
- EIF2AK3 (eukaryotic translation initiation factor 2 alpha kinase 3)
- GALT (galactose-1-phosphate uridylyltransferase)
- INPP5E (inositol polyphosphate-5-phosphatase E)
- RPGRIP1L (RPGRIP1 like)
- TMEM67 (transmembrane protein 67)

Gene set: chronic hepatic failure
Link: http://compbio.charite.de/hpoweb/showterm?id=HP:0100626
